clathrin coat of coated pit (GO:0030132)
Mus musculus, miEAA, GO Annotations indirect mature

microRNAs (22):
mmu-let-7b-5p, mmu-miR-124-3p, mmu-miR-129-5p, mmu-miR-149-5p, mmu-miR-15a-5p, mmu-miR-17-5p, mmu-miR-1958, mmu-miR-223-3p, mmu-miR-26a-5p, mmu-miR-297a-5p, mmu-miR-29a-3p, mmu-miR-29b-3p, mmu-miR-29c-3p, mmu-miR-301b-3p, mmu-miR-3093-5p, mmu-miR-3102-3p, mmu-miR-324-3p, mmu-miR-340-5p, mmu-miR-362-5p, mmu-miR-5101, mmu-miR-758-3p, mmu-miR-9-5p
